Organism: Aspergillus nidulans FGSC A4
Source: Gene Ontology annotations
Aspect: molecular function
Evidence codes: IEA electronic annotation; ISS sequence or structural similarity

Genes annotated directly (1):
- esa1: enables, IEA; ISS

Further genes annotated to more specific terms (1):
gcnE

GO term: peptide crotonyltransferase activity
Catalysis of the reaction: crotonyl-CoA + lysine in peptide = CoA + N-crotonyl-lysine-peptide.
Identifier: GO:0140064
Parent terms: is a acyltransferase activity, transferring groups other than amino-acyl groups
Child terms with annotated genes: histone crotonyltransferase activity (2)
